Organism: Homo sapiens
Source: miEAA, miRPathDB GO Biological process mature

microRNAs (24):
- hsa-let-7a-5p
- hsa-let-7c-5p
- hsa-miR-125a-5p
- hsa-miR-125b-5p
- hsa-miR-126-3p
- hsa-miR-148b-5p
- hsa-miR-155-3p
- hsa-miR-184
- hsa-miR-19a-3p
- hsa-miR-200a-3p
- hsa-miR-200c-3p
- hsa-miR-214-3p
- hsa-miR-331-3p
- hsa-miR-337-5p
- hsa-miR-34a-5p
- hsa-miR-363-5p
- hsa-miR-3690
- hsa-miR-429
- hsa-miR-448
- hsa-miR-4804-5p
- hsa-miR-494-3p
- hsa-miR-6745
- hsa-miR-6756-5p
- hsa-miR-6766-5p

microRNA set: intrinsic apoptotic signaling pathway in response to endoplasmic reticulum stress
